# Molybdenum cofactor biosynthesis, MoeB

Organism: Homo sapiens
Source: Harmonizome dataset InterPro Predicted Protein Domain Annotations
Set type: protein domain
Association: protein-protein domain associations by sequence similarity to domain signatures
Measurement: association by computational motif search

Genes (10):
ATG7 MOCS3 NAE1 SAE1 UBA1 UBA2 UBA3 UBA5 UBA6 UBA7

Link: https://www.ebi.ac.uk/interpro/entry/IPR009036
